# regulation of lymphocyte differentiation

Organism: Homo sapiens
Source: miEAA, miRPathDB GO Biological process mature

microRNAs (12):
hsa-miR-127-3p, hsa-miR-133a-3p, hsa-miR-133b, hsa-miR-146a-5p, hsa-miR-200c-3p, hsa-miR-205-5p, hsa-miR-21-5p, hsa-miR-223-3p, hsa-miR-320c, hsa-miR-503-3p, hsa-miR-574-3p, hsa-miR-9-5p
